Organism: Homo sapiens
Source: Enrichr library Rummagene signatures
Set type: gene sets mined from supplementary tables of open-access papers
Resource: https://rummagene.com/

Labelled down (17):
AR, FOXI1, FOXM1, HMGA1, IL6, MYOD1, PAX6, PLXNA2, POU1F1, PPARA, PPARG, RFX1, SREBF1, TAL1, TLX2, WT1, YY1

Set: PMC4496176-oncotarget-06-8687-s003.xls-breast Down-Regulated-04110 Cell Cycle 32
Study: PMC4496176
